# mitral valve formation

Organism: Macaca mulatta
Source: Gene Ontology annotations
Aspect: biological process
Evidence codes: IEA electronic annotation

The developmental process pertaining to the initial formation of the mitral valve from unspecified parts. This process begins with the specific processes that contribute to the appearance of the discrete structure and ends when the structural rudiment is recognizable.

Genes annotated directly (3):
- ZFPM1 (zinc finger protein, FOG family member 1): involved in, IEA
- NOTCH1 (notch receptor 1): involved in, IEA
- DCHS1 (dachsous cadherin-related 1): involved in, IEA

Identifier: GO:0003192
Parent terms: is a atrioventricular valve formation; part of mitral valve morphogenesis
